# regulation of CD8-positive, alpha-beta T cell activation

Organism: Mus musculus
Source: Gene Ontology annotations
Aspect: biological process
Evidence codes: IMP mutant phenotype

Any process that modulates the frequency, rate or extent of CD8-positive, alpha-beta T cell activation.

Genes annotated directly (1):
- Crtam (cytotoxic and regulatory T cell molecule): involved in, IMP PMID:19752223

Further genes annotated to more specific terms (17):
Hfe, Nckap1l, Mapk8ip1, Sh3rf1, Irf1, Socs1, Slc4a2, Dapl1, Cd244a, Zbtb7b, Cbfb, Ptpn22, Vsir, Xcl1, Cd274, Runx1, Runx3

Identifier: GO:2001185
Parent terms: is a regulation of alpha-beta T cell activation
Regulates: regulates CD8-positive, alpha-beta T cell activation
Child terms with annotated genes: regulation of CD8-positive, alpha-beta T cell differentiation (7); regulation of CD8-positive, alpha-beta T cell proliferation (8); negative regulation of CD8-positive, alpha-beta T cell activation (7); positive regulation of CD8-positive, alpha-beta T cell activation (7)
